Organism: Homo sapiens
Source: Enrichr library Jensen COMPARTMENTS
Set type: proteins located in a subcellular compartment
Resource: http://compartments.jensenlab.org/

Genes (317):
ADAM10, ADAM17, ADAM7, AGO2, AKT1, ALDH6A1, ANXA2, ANXA5, AP3B2, APOH, AQP2, ARF3, ARF6, ARRDC1, ATP2B4, ATP6V0B, BCAR4, BIRC8, BLVRA, BSG, BSPH1, BTBD9, C1QA, C8B, CABIN1,
CASP1, CASP3, CD151, CD19, CD200, CD274, CD34, CD4, CD40, CD44, CD47, CD52, CD55, CD59, CD63, CD80, CD81, CD82, CD83, CD8A, CD9, CDC50A, CDH5, CDR1-AS, CHGA,
CHGB, CHMP4C, COX5A, COXFA4L3, CR1, CRLF3, CSE1L, CTLA4, CX3CL1, CXCL12, CXCL8, CXCR4, DCXR, DDX41, DEFB106A, DICER1, DPP4, ECEL1, EGFR, ELSPBP1, ENG, EPCAM, ERVFRD-1, F2, F2R,
F3, F7, FASLG, FCGR3A, FCGR3B, FGF7, FLNA, FLOT1, FLOT2, FOXP3, GABRA1, GAD1, GAD2, GAST, GCG, GLIPR1L1, GNA13, GNG12, GP1BA, GP9, GYPA, HAS3, HDC, HSA-LET-7A-5P, HSA-LET-7D-5P,
HSA-LET-7F-5P, HSA-LET-7G-5P, HSA-LET-7I-5P, HSA-MIR-106A-5P, HSA-MIR-10A-5P, HSA-MIR-122-5P, HSA-MIR-125B-5P, HSA-MIR-126-3P, HSA-MIR-128-3P, HSA-MIR-1289, HSA-MIR-130B-3P, HSA-MIR-133A-3P, HSA-MIR-139-5P, HSA-MIR-141-3P, HSA-MIR-143-3P, HSA-MIR-144-3P, HSA-MIR-145-5P, HSA-MIR-146A-5P, HSA-MIR-146B-5P, HSA-MIR-150-5P, HSA-MIR-152-3P, HSA-MIR-155-5P, HSA-MIR-15A-5P, HSA-MIR-17-5P, HSA-MIR-181C-5P,
HSA-MIR-183-5P, HSA-MIR-191-5P, HSA-MIR-192-5P, HSA-MIR-193B-3P, HSA-MIR-199A-3P, HSA-MIR-199A-5P, HSA-MIR-199B-5P, HSA-MIR-19A-3P, HSA-MIR-200B-3P, HSA-MIR-200C-3P, HSA-MIR-205-5P, HSA-MIR-20B-5P, HSA-MIR-210-3P, HSA-MIR-214-3P, HSA-MIR-221-3P, HSA-MIR-222-3P, HSA-MIR-223-3P, HSA-MIR-24-3P, HSA-MIR-27A-3P, HSA-MIR-296-5P, HSA-MIR-299-3P, HSA-MIR-29A-3P, HSA-MIR-29C-3P, HSA-MIR-301A-3P, HSA-MIR-302A-3P,
HSA-MIR-302C-3P, HSA-MIR-31-5P, HSA-MIR-34A-5P, HSA-MIR-361-5P, HSA-MIR-3619-5P, HSA-MIR-376C-3P, HSA-MIR-379-5P, HSA-MIR-423-3P, HSA-MIR-424-5P, HSA-MIR-432-5P, HSA-MIR-483-5P, HSA-MIR-486-5P, HSA-MIR-495-3P, HSA-MIR-520C-3P, HSA-MIR-574-3P, HSA-MIR-574-5P, HSA-MIR-671-5P, HSA-MIR-7641, HSA-MIR-885-5P, HSA-MIR-888-5P, HSA-MIR-9-5P, HSA-MIR-92A-3P, HSA-MIR-941, HSA-MIR-98-5P, HSA-MIR-99B-5P,
HSPA4, I6L893, ICA1, IL10, IL1B, IL31, IL6, INS, IRX2, ISX, ITGA2B, ITGB1, ITGB3, ITM2C, KDR, KIT, KLRD1, KRTAP5-4, LGALS13, LGALS3, LHFPL7, LRRC24, LYST, MAGEA10, MAGEA3,
MAPK3, MCAM, MERTK, MFGE8, MICA, MIF, MIR107, MIR1246, MIR1275, MIR17HG, MIR297, MIR320A, MIR375, MIR378I, MIR429, MIR451A, MIR577, MIR765, MMP1, MMP2, MMP9, MTRNR2L5, MYZAP, NANOG, NCS1,
NDFIP1, NOL3, NT5E, OC90, OXT, P2RX7, PAIP2, PDCD6, PDXK, PIPOX, PLA2G10, PLA2G1B, PLA2G2A, PLAUR, PLSCR2, PLSCR3, PODXL, POPDC1, POTEF, PRNP, PSMB6, PTGDR, PTPRC, RAB3A, RAP2B,
RAP2C, RBMS2, RHBDD1, RHOA, RNY3, RP5-964N17, SALL2, SELE, SELP, SELPLG, SERPINA6, SERPINC1, SH3GL2, SLC17A6, SLC17A7, SLC18A1, SLC18A2, SLC18A3, SLC30A3, SLC32A1, SLC9B2, SNAP25, SNORA73A, SOCS5, SPAM1,
SSBP3, ST8SIA2, STOM, SV2A, SV2B, SV2C, SVOP, SYN1, SYNGR2, SYNPR, SYP, SYPL1, SYT1, SYT4, SYT7, SYT9, TFPI, TFRC, TGFB1, THBD, THY1, TLR4, TMEM163, TNF, TNFSF10,
TNFSF14, TNIK, TP53, TRIM33, TSG101, ULBP1, VAMP2, VAMP3, VANGL2, VAPA, VEGFA, VWF, WDTC1, ZBTB18, ZNF224, ZNF267, ZSWIM2

Set: Microvesicle
